Organism: Homo sapiens
Source: Gene Ontology annotations
Aspect: molecular function
Evidence codes: IDA direct assay; IEA electronic annotation; TAS traceable author statement

Genes annotated directly (8):
- MRGPRX2 (MAS related GPR family member X2): enables, IDA (has input GNAQ; part of phospholipase C-activating G protein-coupled receptor signaling pathway; part of mast cell degranulation) PMID:28288109
- NPBWR1 (neuropeptides B and W receptor 1): enables, TAS PMID:7590751; IEA
- NPBWR2 (neuropeptides B and W receptor 2): enables, TAS PMID:7590751; IEA
- OPRD1: enables, IDA PMID:22184124; IEA
- OPRK1: enables, IDA PMID:22437504; IEA
- OPRL1: enables, IEA
- OPRM1: enables, IEA
- SIGMAR1 (sigma receptor chaperone 1): enables, IEA

GO term: G protein-coupled opioid receptor activity
Combining with an opioid (any narcotic derived from or resembling opium), and transmitting the signal across the membrane by activating an associated G-protein.
Identifier: GO:0004985
Parent terms: is a G protein-coupled receptor activity
Child terms with annotated genes: nociceptin receptor activity (1); beta-endorphin receptor activity (1); G protein-coupled enkephalin receptor activity (1); morphine receptor activity (1); dynorphin receptor activity (1)
